cellular response to toxic substance (GO:0097237)
Mus musculus, miEAA, GO Annotations mature

microRNAs (1):
- mmu-miR-7116-5p
